GO term: secretion of lysosomal enzymes
Species: Homo sapiens
Database: Gene Ontology annotations
Description: The controlled release of lysosomal enzymes by a cell.
Identifier: GO:0033299
Parent terms: is a protein secretion
Aspect: biological process
Evidence codes: IBA biological aspect of ancestor

Genes annotated directly (1):
- NAGPA (N-acetylglucosamine-1-phosphodiester alpha-N-acetylglucosaminidase): involved in, IBA
